Organism: Rattus norvegicus
Source: Gene Ontology annotations
Aspect: biological process
Evidence codes: IBA biological aspect of ancestor; IEA electronic annotation; ISO sequence orthology

Genes annotated directly (4):
- C1qbp (complement C1q binding protein): involved in, IBA; IEA; ISO
- Nsun4 (NOP2/Sun RNA methyltransferase 4): involved in, IEA; ISO
- Pnpt1 (polyribonucleotide nucleotidyltransferase 1): involved in, IEA; ISO
- Supv3l1 (Suv3 like RNA helicase): involved in, IEA; ISO

Further genes annotated to more specific terms (2):
Pde12, Rexo2

GO term: mitochondrial RNA catabolic process
The chemical reactions and pathways resulting in the breakdown of RNA transcribed from the mitochondrial genome and occurring in the mitochondrion.
Identifier: GO:0000957
Parent terms: is a mitochondrial RNA metabolic process; is a RNA catabolic process
Child terms with annotated genes: mitochondrial mRNA catabolic process (3); mitochondrial RNA surveillance (2)
